# macrophages, small intestine

Organism: Homo sapiens
Source: Human Reference Atlas ASCT+B tables
Organ: small intestine

Protein markers (5):
- CD163 (CD163 molecule)
- CD68 (CD68 molecule)
- HLA-DR
- ITGAM (integrin subunit alpha M)
- MRC1 (mannose receptor C-type 1)

Located in: Lamina propria/Gut associated lymphoid tissue (GALT)
